CSPG4
Homo sapiens, miEAA, NPInter mature

microRNAs (5):
- hsa-miR-502-3p
- hsa-miR-1321
- hsa-miR-4267
- hsa-miR-331-3p
- hsa-miR-4292
